# axin1

Organism: Homo sapiens
Source: Harmonizome dataset GeneRIF Biological Term Annotations
Set type: biological term
Association: gene-biological term associations from literature-supported statements describing functions of genes
Measurement: association by literature curation

axin 1. This gene encodes a cytoplasmic protein which contains a regulation of G-protein signaling (RGS) domain and a dishevelled and axin (DIX) domain. The encoded protein interacts with adenomatosis polyposis coli, catenin beta-1, glycogen synthase kinase 3 beta, protein phosphate 2, and itself. This protein functions as a negative regulator of the wingless-type MMTV integration site family, member 1 (WNT) signaling pathway and can induce apoptosis. The crystal structure of a portion of this protein, alone and in a complex with other proteins, has been resolved. Mutations in this gene have been associated with hepatocellular carcinoma, hepatoblastomas, ovarian endometriod adenocarcinomas, and medullablastomas. Two transcript variants encoding distinct isoforms have been identified for this gene. [provided by RefSeq, Dec 2010] (NCBI Entrez Gene Database, 8312)

Genes (13):
- TCF7L2 (transcription factor 7 like 2)
- ANP32A (acidic nuclear phosphoprotein 32 family member A)
- CRMP1 (collapsin response mediator protein 1)
- FGF19 (fibroblast growth factor 19)
- WNT1 (Wnt family member 1)
- CTNNB1 (catenin beta 1)
- AMER1 (APC membrane recruitment protein 1)
- LRP5 (LDL receptor related protein 5)
- APC (APC regulator of Wnt signaling pathway)
- AXIN2 (axin 2)
- AXIN1 (axin 1)
- MYC (MYC proto-oncogene, bHLH transcription factor)
- MAP3K1 (mitogen-activated protein kinase kinase kinase 1)
